# AREB3 (AT3G56850) (part 1 of 2)

Organism: Arabidopsis thaliana
Source: AGRIS AtRegNet

DAP-seq targets, PMID 27203113 (3932):
4CL1, A/N-InvC, AAE1, AAE11, AAE14, AAE17, AAE3, AAE5, AAE7, AAH, AAP7, AAPT1, ABA1, ABA3, ABCA11, ABCA9, ABCB21, ABCB24, ABCB28, ABCB6, ABCC13, ABCC4, ABCC5, ABCE2, ABCF1,
ABCF2, ABCF5, ABCG1, ABCG11, ABCG16, ABCG18, ABCG22, ABCG25, ABCG37, ABCG38, ABCG43, ABCG7, ABCG8, ABCI14, ABCI19, ABCI21, ABF3, ABI2, ABI3, ABI5, ABIL1, ACA8, ACAT2, ACC2, ACD1-LIKE,
ACD2, ACR1, ACR5, ACR6, ACR8, ACS2, ACS6, ACS7, ACT12, ACX2, ACYB-2, ADAP, ADF3, ADH1, ADK, ADT4, ADT5, AE7, AFP1, AFP2, AFP3, AGF1, AGF2, AGL104, AGL17,
AGL19, AGL21, AGL26, AGL33, AGL36, AGL41, AGL44, AGL6, AGL66, AGL67, AGL91, AGL95, AGL99, AGO1, AGO3, AGO9, AGP1, AGP10, AGP2, AGP4, AGP7, AGT2, AGY1, AHG1, AHL18,
AHL22, AIL6, AIR12, AIR3, AIRP2, AK-HSDH I, AK-HSDH II, AK3, AKN2, ALB3, ALDH10A9, ALDH22A1, ALDH3H1, ALDH3I1, ALDH5F1, ALDH6B2, ALE1, ALP, ALPHA-VPE, ALS3, ALY1, AMT1;2, AMY3, ANAC026, ANAC087,
ANNAT1, ANNAT3, ANT1, ANTR2, AO1, AOX1A, AOX1D, AOX2, AP1, AP2, APK2B, APR1, APRR2, APS1, APT2, APT4, AQI, ARA-2, ARA12, ARA6, ARD4, ARF1, ARF19, ARF2, ARF3,
ARFA1F, ARI6, ARLA1C, ARO2, ARO3, ARP, ARP8, arpc2b, AS1, ASA1, ASG1, ASG4, ASIL2, ASL15, ASP3, ASY2, AT-HSFA7B, AT1G01240, AT1G01250, AT1G01300, AT1G01320, AT1G01390, AT1G01500, AT1G01830, AT1G02030,
AT1G02070, AT1G02074, AT1G02110, AT1G02228, AT1G02391, AT1G02650, AT1G02660, AT1G02670, AT1G02700, AT1G02810, AT1G02816, AT1G03030, AT1G03050, AT1G03180, AT1G03270, AT1G03440, AT1G03520, AT1G03700, AT1G03730, AT1G04000, AT1G04040, AT1G04320, AT1G04360, AT1G04501, AT1G04560,
AT1G04570, AT1G04770, AT1G04985, AT1G05340, AT1G05370, AT1G05440, AT1G05520, AT1G05660, AT1G05790, AT1G05805, AT1G05870, AT1G05910, AT1G06360, AT1G06560, AT1G06690, AT1G07030, AT1G07080, AT1G07175, AT1G07210, AT1G07400, AT1G07480, AT1G07590, AT1G07650, AT1G07795, AT1G07850,
AT1G07870, AT1G07920, AT1G08040, AT1G08170, AT1G08210, AT1G08340, AT1G09260, AT1G09480, AT1G09520, AT1G09730, AT1G09750, AT1G10020, AT1G10090, AT1G10220, AT1G10350, AT1G10400, AT1G10590, AT1G10865, AT1G11010, AT1G11070, AT1G11200, AT1G11230, AT1G11320, AT1G11380, AT1G11480,
AT1G11700, AT1G11920, AT1G11970, AT1G12030, AT1G12080, AT1G12130, AT1G12423, AT1G12500, AT1G12570, AT1G12600, AT1G12630, AT1G12850, AT1G12990, AT1G13370, AT1G13605, AT1G13640, AT1G13670, AT1G13820, AT1G13930, AT1G14010, AT1G14200, AT1G14330, AT1G14345, AT1G14430, AT1G14490,
AT1G14580, AT1G14640, AT1G14730, AT1G15002, AT1G15140, AT1G15165, AT1G15175, AT1G15190, AT1G15290, AT1G15330, AT1G15670, AT1G15740, AT1G15800, AT1G16510, AT1G17400, AT1G17500, AT1G17940, AT1G18090, AT1G18120, AT1G18280, AT1G18310, AT1G18360, AT1G18460, AT1G18610, AT1G18740,
AT1G18773, AT1G18940, AT1G18950, AT1G19000, AT1G19210, AT1G19230, AT1G19320, AT1G19330, AT1G19394, AT1G19490, AT1G19560, AT1G19650, AT1G19660, AT1G19680, AT1G19835, AT1G19840, AT1G19880, AT1G19900, AT1G19970, AT1G20030, AT1G20070, AT1G20110, AT1G20180, AT1G20230, AT1G20480,
AT1G20640, AT1G20750, AT1G20823, AT1G20890, AT1G20925, AT1G20940, AT1G20967, AT1G20990, AT1G21000, AT1G21010, AT1G21020, AT1G21326, AT1G21440, AT1G21475, AT1G21510, AT1G21590, AT1G21670, AT1G21680, AT1G21770, AT1G21790, AT1G21830, AT1G21940, AT1G21950, AT1G21975, AT1G22160,
AT1G22180, AT1G22330, AT1G22403, AT1G22490, AT1G22510, AT1G22600, AT1G22720, AT1G22750, AT1G22767, AT1G22850, AT1G22870, AT1G22910, AT1G23040, AT1G23070, AT1G23200, AT1G23340, AT1G23390, AT1G23440, AT1G23710, AT1G23830, AT1G23980, AT1G24000, AT1G24010, AT1G24530, AT1G24580,
AT1G24657, AT1G25300, AT1G25400, AT1G25422, AT1G25460, AT1G25510, AT1G25570, AT1G26290, AT1G26510, AT1G26665, AT1G26690, AT1G26761, AT1G26930, AT1G27000, AT1G27030, AT1G27090, AT1G27100, AT1G27150, AT1G27330, AT1G27420, AT1G27461, AT1G27470, AT1G27620, AT1G27671, AT1G27930,
AT1G27990, AT1G28135, AT1G28395, AT1G28540, AT1G28630, AT1G28640, AT1G28815, AT1G29060, AT1G29310, AT1G29640, AT1G29660, AT1G29870, AT1G30320, AT1G30430, AT1G30640, AT1G30660, AT1G30700, AT1G30720, AT1G30740, AT1G30820, AT1G30920, AT1G31030, AT1G31150, AT1G31270, AT1G31310,
AT1G32120, AT1G32390, AT1G32710, AT1G32890, AT1G33350, AT1G33420, AT1G33590, AT1G33600, AT1G33610, AT1G33612, AT1G33785, AT1G34040, AT1G34340, AT1G34420, AT1G34580, AT1G34630, AT1G35360, AT1G35516, AT1G35780, AT1G35980, AT1G36070, AT1G36185, AT1G36380, AT1G36925, AT1G37080,
AT1G38149, AT1G41760, AT1G42420, AT1G42440, AT1G42480, AT1G43300, AT1G43502, AT1G43590, AT1G43886, AT1G44000, AT1G44080, AT1G44140, AT1G44542, AT1G44608, AT1G45170, AT1G46554, AT1G46840, AT1G47300, AT1G47317, AT1G47470, AT1G47655, AT1G47786, AT1G47970, AT1G47980, AT1G48095,
AT1G48100, AT1G48210, AT1G48220, AT1G48610, AT1G48720, AT1G48830, AT1G48860, AT1G48953, AT1G49000, AT1G49310, AT1G49330, AT1G49450, AT1G49490, AT1G49560, AT1G49570, AT1G49830, AT1G49870, AT1G49952, AT1G49960, AT1G49990, AT1G50450, AT1G50732, AT1G51210, AT1G51355, AT1G51400,
AT1G51900, AT1G52000, AT1G52220, AT1G52320, AT1G52330, AT1G52342, AT1G52347, AT1G52565, AT1G52590, AT1G52615, AT1G52695, AT1G52800, AT1G52855, AT1G52905, AT1G52990, AT1G53025, AT1G53163, AT1G53200, AT1G53360, AT1G53370, AT1G53400, AT1G53560, AT1G53770, AT1G53970, AT1G54050,
AT1G54095, AT1G54200, AT1G54310, AT1G54850, AT1G54955, AT1G55152, AT1G55265, AT1G55365, AT1G55440, AT1G55550, AT1G55690, AT1G55820, AT1G56040, AT1G56050, AT1G56100, AT1G56210, AT1G56220, AT1G56300, AT1G56423, AT1G56500, AT1G56620, AT1G56710, AT1G57540, AT1G57860, AT1G58050,
AT1G58110, AT1G58248, AT1G59740, AT1G59860, AT1G59950, AT1G59970, AT1G60060, AT1G60200, AT1G60380, AT1G61065, AT1G61240, AT1G61270, AT1G61370, AT1G61590, AT1G61740, AT1G61780, AT1G61795, AT1G61890, AT1G62181, AT1G62305, AT1G62370, AT1G62420, AT1G62422, AT1G62480, AT1G62510,
AT1G63040, AT1G63290, AT1G63420, AT1G63720, AT1G63835, AT1G63860, AT1G63950, AT1G63960, AT1G64020, AT1G64050, AT1G64065, AT1G64180, AT1G64380, AT1G64385, AT1G64470, AT1G64618, AT1G64710, AT1G65485, AT1G65820, AT1G66180, AT1G66190, AT1G66553, AT1G66830, AT1G66890, AT1G67310,
AT1G67340, AT1G67400, AT1G67590, AT1G67700, AT1G67785, AT1G67856, AT1G67910, AT1G68260, AT1G68300, AT1G68430, AT1G68440, AT1G68470, AT1G68490, AT1G68500, AT1G68526, AT1G68552, AT1G68620, AT1G68650, AT1G68810, AT1G68872, AT1G69080, AT1G69460, AT1G69480, AT1G69570, AT1G69610,
AT1G69890, AT1G69910, AT1G70209, AT1G70420, AT1G70480, AT1G70590, AT1G70640, AT1G70750, AT1G70780, AT1G70782, AT1G70870, AT1G70949, AT1G71000, AT1G71110, AT1G71350, AT1G71360, AT1G71480, AT1G71695, AT1G71710, AT1G71840, AT1G71980, AT1G72030, AT1G72140, AT1G72200, AT1G72290,
AT1G72410, AT1G72510, AT1G72760, AT1G72820, AT1G73120, AT1G73170, AT1G73390, AT1G73850, AT1G73860, AT1G73875, AT1G73885, AT1G73920, AT1G74300, AT1G74448, AT1G74730, AT1G74780, AT1G74840, AT1G74929, AT1G75000, AT1G75060, AT1G75090, AT1G75163, AT1G75170, AT1G75388, AT1G75460,
AT1G75490, AT1G75530, AT1G75590, AT1G75600, AT1G75620, AT1G75710, AT1G75730, AT1G75740, AT1G75760, AT1G75770, AT1G75800, AT1G75810, AT1G76240, AT1G76290, AT1G76440, AT1G76570, AT1G76600, AT1G76620, AT1G76870, AT1G76980, AT1G77090, AT1G77220, AT1G77250, AT1G77280, AT1G77370,
AT1G77400, AT1G77520, AT1G77640, AT1G77750, AT1G77780, AT1G77810, AT1G77855, AT1G78020, AT1G78030, AT1G78070, AT1G78150, AT1G78172, AT1G78210, AT1G78230, AT1G78640, AT1G78790, AT1G78860, AT1G78910, AT1G78990, AT1G78995, AT1G79150, AT1G79510, AT1G79630, AT1G79780, AT1G79950,
AT1G80230, AT1G80440, AT1G80540, AT1G80555, AT1G80570, AT1G80610, AT1G80800, AT1G80850, AT2G01010, AT2G01023, AT2G01031, AT2G01275, AT2G01410, AT2G01580, AT2G01600, AT2G01610, AT2G01690, AT2G01900, AT2G01913, AT2G03000, AT2G03080, AT2G03630, AT2G03700, AT2G03740, AT2G03810,
AT2G03937, AT2G04047, AT2G04100, AT2G04110, AT2G04190, AT2G04490, AT2G04500, AT2G04680, AT2G04845, AT2G05133, AT2G05160, AT2G05430, AT2G05550, AT2G05970, AT2G06002, AT2G06025, AT2G06500, AT2G06980, AT2G07000, AT2G07200, AT2G07811, AT2G09589, AT2G09990, AT2G11235, AT2G11880,
AT2G13080, AT2G13115, AT2G13150, AT2G13274, AT2G13440, AT2G13460, AT2G13463, AT2G13720, AT2G13840, AT2G14247, AT2G14350, AT2G14378, AT2G14430, AT2G14510, AT2G14710, AT2G14840, AT2G15020, AT2G15360, AT2G15630, AT2G15695, AT2G15740, AT2G15750, AT2G15950, AT2G16220, AT2G16365,
AT2G16450, AT2G16760, AT2G17295, AT2G17300, AT2G17500, AT2G17590, AT2G17680, AT2G17850, AT2G17860, AT2G17880, AT2G17960, AT2G18010, AT2G18240, AT2G18340, AT2G18360, AT2G18540, AT2G18560, AT2G18570, AT2G18670, AT2G18876, AT2G18980, AT2G19130, AT2G19210, AT2G19220, AT2G19320,
AT2G19400, AT2G19410, AT2G19790, AT2G19796, AT2G19802, AT2G19803, AT2G19806, AT2G19930, AT2G20080, AT2G20250, AT2G20470, AT2G20562, AT2G20670, AT2G20690, AT2G20724, AT2G20760, AT2G21030, AT2G21130, AT2G21237, AT2G21300, AT2G21430, AT2G21500, AT2G21510, AT2G21720, AT2G21780,
AT2G21960, AT2G22080, AT2G22155, AT2G22241, AT2G22335, AT2G22460, AT2G22510, AT2G22590, AT2G22690, AT2G22790, AT2G22805, AT2G22890, AT2G22900, AT2G23060, AT2G23370, AT2G23400, AT2G23440, AT2G23690, AT2G23755, AT2G23790, AT2G24020, AT2G24130, AT2G24360, AT2G24420, AT2G24440,
AT2G24545, AT2G24550, AT2G24580, AT2G24625, AT2G25270, AT2G25312, AT2G25430, AT2G25460, AT2G25625, AT2G25697, AT2G25720, AT2G25740, AT2G25770, AT2G25890, AT2G26380, AT2G26500, AT2G26520, AT2G26695, AT2G27090, AT2G27160, AT2G27180, AT2G27229, AT2G27310, AT2G27340, AT2G27420,
AT2G27440, AT2G27590, AT2G27630, AT2G27700, AT2G27940, AT2G27980, AT2G28080, AT2G28140, AT2G28200, AT2G28330, AT2G28401, AT2G28720, AT2G28730, AT2G28780, AT2G28790, AT2G28810, AT2G28920, AT2G28940, AT2G28980, AT2G29240, AT2G29500, AT2G29660, AT2G29670, AT2G30000, AT2G30230,
AT2G30550, AT2G30700, AT2G30740, AT2G30766, AT2G30945, AT2G31130, AT2G31271, AT2G31520, AT2G31585, AT2G31790, AT2G31940, AT2G32020, AT2G32210, AT2G32320, AT2G32360, AT2G32415, AT2G32487, AT2G33160, AT2G33180, AT2G33630, AT2G33830, AT2G34450, AT2G34540, AT2G34620, AT2G34990,
AT2G35215, AT2G35260, AT2G35460, AT2G35605, AT2G35810, AT2G35859, AT2G35880, AT2G35910, AT2G36030, AT2G36090, AT2G36145, AT2G36200, AT2G36220, AT2G36320, AT2G36430, AT2G36470, AT2G36571, AT2G36630, AT2G36670, AT2G36680, AT2G36895, AT2G36950, AT2G37050, AT2G37240, AT2G37290,
AT2G37470, AT2G37478, AT2G37480, AT2G37650, AT2G37660, AT2G37690, AT2G37730, AT2G37780, AT2G37810, AT2G37870, AT2G37880, AT2G37980, AT2G38000, AT2G38240, AT2G38260, AT2G38365, AT2G38410, AT2G38544, AT2G38610, AT2G38660, AT2G38740, AT2G38820, AT2G38905, AT2G39170, AT2G39270,
AT2G39280, AT2G39710, AT2G39851, AT2G39855, AT2G39865, AT2G39950, AT2G39980, AT2G40008, AT2G40050, AT2G40095, AT2G40120, AT2G40350, AT2G40400, AT2G40600, AT2G40680, AT2G40745, AT2G40910, AT2G41060, AT2G41160, AT2G41190, AT2G41225, AT2G41250, AT2G41270, AT2G41312, AT2G41380,
AT2G41705, AT2G41710, AT2G41790, AT2G41810, AT2G41870, AT2G41950, AT2G41990, AT2G42140, AT2G42220, AT2G42290, AT2G42350, AT2G42360, AT2G42560, AT2G42750, AT2G42760, AT2G42910, AT2G42940, AT2G42975, AT2G43120, AT2G43240, AT2G43340, AT2G43480, AT2G43590, AT2G43795, AT2G43890,
AT2G43960, AT2G44060, AT2G44130, AT2G44230, AT2G44300, AT2G44330, AT2G44430, AT2G44500, AT2G44578, AT2G44660, AT2G44735, AT2G44920, AT2G44940, AT2G45010, AT2G45040, AT2G45300, AT2G45360, AT2G45380, AT2G45390, AT2G45590, AT2G45610, AT2G45630, AT2G45720, AT2G45750, AT2G45820,
AT2G45840, AT2G45910, AT2G46170, AT2G46290, AT2G46300, AT2G46308, AT2G46420, AT2G46520, AT2G46535, AT2G46550, AT2G46630, AT2G46640, AT2G46780, AT2G46787, AT2G46910, AT2G47150, AT2G47350, AT2G47440, AT2G47500, AT2G47540, AT2G47560, AT2G47660, AT2G47670, AT2G47710, AT2G47740,
AT2G47780, AT2G48030, AT2G48130, AT2G48160, AT3G01060, AT3G01322, AT3G01350, AT3G01430, AT3G01513, AT3G01520, AT3G01570, AT3G01850, AT3G01870, AT3G02010, AT3G02290, AT3G02315, AT3G02340, AT3G02390, AT3G02480, AT3G02530, AT3G02960, AT3G03150, AT3G03160, AT3G03180, AT3G03400,
AT3G03440, AT3G03680, AT3G03790, AT3G04000, AT3G04140, AT3G04860, AT3G05260, AT3G05400, AT3G05415, AT3G05425, AT3G05460, AT3G05600, AT3G05620, AT3G05675, AT3G05835, AT3G05858, AT3G05980, AT3G06280, AT3G06470, AT3G06570, AT3G06590, AT3G06670, AT3G06750, AT3G06780, AT3G06840,
AT3G06868, AT3G07090, AT3G07120, AT3G07150, AT3G07250, AT3G07340, AT3G07350, AT3G07510, AT3G07730, AT3G07940, AT3G08020, AT3G08630, AT3G08650, AT3G08670, AT3G08890, AT3G09100, AT3G09540, AT3G09670, AT3G09690, AT3G09930, AT3G10020, AT3G10250, AT3G10330, AT3G10510, AT3G10580,
AT3G10595, AT3G11180, AT3G11325, AT3G11415, AT3G11420, AT3G11560, AT3G11580, AT3G11690, AT3G11770, AT3G11920, AT3G12150, AT3G12210, AT3G12502, AT3G13040, AT3G13130, AT3G13270, AT3G13310, AT3G13510, AT3G13670, AT3G13740, AT3G13980, AT3G14067, AT3G14160, AT3G14205, AT3G14240,
AT3G14250, AT3G14330, AT3G14480, AT3G14595, AT3G14840, AT3G14870, AT3G15090, AT3G15180, AT3G15200, AT3G15251, AT3G15280, AT3G15357, AT3G15520, AT3G15530, AT3G15548, AT3G15630, AT3G15670, AT3G15810, AT3G15910, AT3G16117, AT3G16175, AT3G16180, AT3G16300, AT3G16330, AT3G16415,
AT3G16800, AT3G16850, AT3G16851, AT3G16940, AT3G17070, AT3G17130, AT3G17250, AT3G17365, AT3G17520, AT3G17640, AT3G17680, AT3G17890, AT3G17950, AT3G18060, AT3G18170, AT3G18350, AT3G18360, AT3G18362, AT3G18560, AT3G18860, AT3G18870, AT3G18930, AT3G18940, AT3G18950, AT3G19000,
AT3G19035, AT3G19274, AT3G19390, AT3G19430, AT3G19920, AT3G19970, AT3G20015, AT3G20160, AT3G20170, AT3G20300, AT3G20340, AT3G20360, AT3G20680, AT3G20800, AT3G20898, AT3G21320, AT3G21600, AT3G21620, AT3G21781, AT3G22250, AT3G22410, AT3G22440, AT3G22490, AT3G22540, AT3G22550,
AT3G22710, AT3G22910, AT3G22968, AT3G22970, AT3G22980, AT3G23080, AT3G23700, AT3G23900, AT3G24180, AT3G24190, AT3G24240, AT3G24465, AT3G24517, AT3G24615, AT3G24640, AT3G24750, AT3G24780, AT3G24840, AT3G25160, AT3G25240, AT3G25640, AT3G25870, AT3G26000, AT3G26511, AT3G26770,
AT3G26910, AT3G26935, AT3G27025, AT3G27210, AT3G27250, AT3G27330, AT3G27360, AT3G27470, AT3G27600, AT3G27680, AT3G27809, AT3G27870, AT3G27910, AT3G28430, AT3G28590, AT3G28690, AT3G28923, AT3G29075, AT3G29310, AT3G29647, AT3G29720, AT3G29792, AT3G29820, AT3G30380, AT3G30460,
AT3G30703, AT3G31910, AT3G32047, AT3G32387, AT3G32465, AT3G33055, AT3G33118, AT3G36659, AT3G41979, AT3G42150, AT3G42434, AT3G42712, AT3G42794, AT3G42796, AT3G42798, AT3G42803, AT3G43110, AT3G43270, AT3G43291, AT3G43320, AT3G43521, AT3G43540, AT3G43690, AT3G43830, AT3G44080,
AT3G44230, AT3G44326, AT3G44420, AT3G44610, AT3G44757, AT3G44770, AT3G44950, AT3G44970, AT3G45180, AT3G45450, AT3G45530, AT3G45750, AT3G46385, AT3G46450, AT3G46490, AT3G46720, AT3G47010, AT3G47040, AT3G47160, AT3G47280, AT3G47341, AT3G47490, AT3G47543, AT3G47610, AT3G48240,
AT3G48390, AT3G48510, AT3G48515, AT3G48760, AT3G48830, AT3G48950, AT3G48980, AT3G49070, AT3G49140, AT3G49220, AT3G49790, AT3G49796, AT3G49810, AT3G49820, AT3G49930, AT3G49950, AT3G50030, AT3G50290, AT3G50340, AT3G50370, AT3G50380, AT3G50625, AT3G50651, AT3G50665, AT3G50690,
AT3G50790, AT3G50850, AT3G50860, AT3G50895, AT3G50910, AT3G51000, AT3G51200, AT3G51250, AT3G51360, AT3G51440, AT3G51470, AT3G51510, AT3G51750, AT3G51890, AT3G51980, AT3G52105, AT3G52110, AT3G52230, AT3G52470, AT3G52480, AT3G52740, AT3G52800, AT3G53040, AT3G53400, AT3G53402,
AT3G53470, AT3G53550, AT3G53650, AT3G53670, AT3G53830, AT3G53850, AT3G54000, AT3G54130, AT3G54440, AT3G54500, AT3G54680, AT3G54760, AT3G54804, AT3G55240, AT3G55390, AT3G55573, AT3G55605, AT3G55700, AT3G55840, AT3G55940, AT3G56030, AT3G56050, AT3G56140, AT3G56275, AT3G56330,
AT3G56360, AT3G56370, AT3G56580, AT3G56600, AT3G56750, AT3G56810, AT3G57400, AT3G57540, AT3G57620, AT3G57830, AT3G57890, AT3G57900, AT3G57970, AT3G57990, AT3G58060, AT3G58080, AT3G58140, AT3G58193, AT3G58450, AT3G58630, AT3G58640, AT3G58830, AT3G58980, AT3G59052, AT3G59200,
AT3G59300, AT3G59450, AT3G59470, AT3G59480, AT3G59580, AT3G59940, AT3G60040, AT3G60110, AT3G60200, AT3G60490, AT3G60510, AT3G60520, AT3G60540, AT3G60670, AT3G60690, AT3G60730, AT3G60760, AT3G60780, AT3G61010, AT3G61160, AT3G61260, AT3G61270, AT3G61290, AT3G61300, AT3G61420,
AT3G61490, AT3G61560, AT3G61690, AT3G61826, AT3G61870, AT3G61900, AT3G61930, AT3G61960, AT3G62110, AT3G62140, AT3G62260, AT3G62590, AT3G62790, AT3G62820, AT3G62870, AT3G62970, AT3G62988, AT3G62990, AT3G63210, AT3G63220, AT3G63233, AT3G63290, AT3G63340, AT4G00030, AT4G00170,
AT4G00305, AT4G00695, AT4G00700, AT4G00750, AT4G00780, AT4G00810, AT4G00840, AT4G00990, AT4G01245, AT4G01505, AT4G01533, AT4G01671, AT4G01730, AT4G01865, AT4G01870, AT4G01883, AT4G01985, AT4G02005, AT4G02100, AT4G02110, AT4G02120, AT4G02320, AT4G02370, AT4G02660, AT4G02690,
AT4G02860, AT4G02940, AT4G03010, AT4G03100, AT4G03150, AT4G03200, AT4G03300, AT4G03340, AT4G03420, AT4G03437, AT4G03800, AT4G04260, AT4G04632, AT4G04692, AT4G05071, AT4G05470, AT4G06522, AT4G06534, AT4G06648, AT4G06700, AT4G07334, AT4G07460, AT4G07931, AT4G08022, AT4G08033,
AT4G08230, AT4G08330, AT4G08340, AT4G08895, AT4G08949, AT4G09060, AT4G09120, AT4G09160, AT4G09432, AT4G09630, AT4G09745, AT4G09830, AT4G09890, AT4G10370, AT4G10500, AT4G10510, AT4G10730, AT4G10940, AT4G10955, AT4G10970, AT4G11175, AT4G11350, AT4G11380, AT4G11570, AT4G11810,
AT4G11845, AT4G11910, AT4G12130, AT4G12290, AT4G12432, AT4G12680, AT4G12980, AT4G13010, AT4G13245, AT4G13266, AT4G13442, AT4G13505, AT4G13530, AT4G13580, AT4G13615, AT4G13710, AT4G13840, AT4G14280, AT4G14310, AT4G14315, AT4G14368, AT4G14420, AT4G14500, AT4G14620, AT4G14622,
AT4G14720, AT4G14740, AT4G14900, AT4G14980, AT4G15080, AT4G15120, AT4G15140, AT4G15260, AT4G15270, AT4G15390, AT4G15470, AT4G15545, AT4G15620, AT4G15660, AT4G15670, AT4G15955, AT4G15960, AT4G15980, AT4G16155, AT4G16190, AT4G16330, AT4G16380, AT4G16490, AT4G16500, AT4G16540,
AT4G16550, AT4G16560, AT4G16630, AT4G16640, AT4G16660, AT4G16810, AT4G16970, AT4G17080, AT4G17440, AT4G17670, AT4G17690, AT4G17718, AT4G17765, AT4G17810, AT4G17975, AT4G18000, AT4G18230, AT4G18580, AT4G18815, AT4G18920, AT4G18950, AT4G19140, AT4G19220, AT4G19380, AT4G19420,
AT4G19550, AT4G19610, AT4G19950, AT4G20040, AT4G20080, AT4G20250, AT4G20730, AT4G20760, AT4G20830, AT4G20840, AT4G21020, AT4G21060, AT4G21260, AT4G21437, AT4G21903, AT4G21926, AT4G21930, AT4G22217, AT4G22290, AT4G22592, AT4G22820, AT4G23030, AT4G23420, AT4G23490, AT4G23510
